Gene list: non-sensory hair organization (GO:0035316)
Species: Drosophila melanogaster
Database: FlyEnrichr library GO Biological Process 2018
Set type: genes annotated to a Gene Ontology biological process

Genes (24):
ovo, fw, fry, cmb, sqh, Rok, f, fz, flr, Cip4, sha, qua, Rho1, Nost, zip, tow, vri, ck, sn, mwh, Mbs, trc, in, dsh
